Organism: Rattus norvegicus
Source: SMPDB, Enrichment Map gene sets
Note: members projected from human orthologs

Genes (10):
Cyp11b3, Akr1c1, Hsd11b2, Cyp11b2, Akr1d1, Hsd11b1, Cyp21a1, Cyp17a1, Hsd3b1, Cyp11a1

Pathway: 11-beta-Hydroxylase Deficiency (CYP11B1)
Identifier: SMP0000575
